Organism: Rattus norvegicus
Source: Rat Genome Database disease ontology annotations
Evidence codes: ISO sequence orthology

Genes annotated directly (1):
- Fktn (fukutin): ISO from CTD; ISO from OMIM; ISO from ClinVar PMID:10545611

Disease: dilated cardiomyopathy 1X
A dilated cardiomyopathy that has material basis in mutation in the FKTN gene on chromosome 9q31.
Identifier: DOID:0110444
Synonyms: CMD1X; dilated cardiomyopathy, with mild or no proximal muscle weakness
Parent terms: is a autosomal recessive disease; is a dilated cardiomyopathy
